DNA topoisomerase II alpha (TOP2A)
Therapeutic Target Database, clinical trial target

Gene: TOP2A
Synonyms: DNA topoisomerase II, alpha isozyme; DNA topoisomerase 2alpha; DNA topoisomerase 2-alpha
Class: Topoisomerase
EC number: EC 5.6.2.3
Function: Topoisomerase II makes double-strand breaks. Essential during mitosis and meiosis for proper segregation of daughter chromosomes. May play a role in regulating the period length of ARNTL/BMAL1 transcriptional oscillation. Control of topological states of DNA by transient breakage and subsequent rejoining of DNA strands.

Drugs by highest clinical status
Phase 2: PK1 (modulator); Camsirubicin
Phase 1/2: Annamycin
Investigative: NK314
